TG(20:3n6/20:1(11Z)/o-18:0)
Homo sapiens, Harmonizome dataset HMDB Metabolites of Enzymes

Link: http://www.hmdb.ca/metabolites/HMDB53796
Set type: metabolite
Association: protein-metabolite associations by manual literature curation
Measurement: association by literature curation

Genes (34):
- APOA1 (apolipoprotein A1)
- APOA4 (apolipoprotein A4)
- APOA5 (apolipoprotein A5)
- APOB (apolipoprotein B)
- APOC3 (apolipoprotein C3)
- APOE (apolipoprotein E)
- CD36 (CD36 molecule (CD36 blood group))
- CEL (carboxyl ester lipase)
- CES1 (carboxylesterase 1)
- CETP (cholesteryl ester transfer protein)
- CPT1A (carnitine palmitoyltransferase 1A)
- CPT1B (carnitine palmitoyltransferase 1B)
- CPT2 (carnitine palmitoyltransferase 2)
- DGAT1 (diacylglycerol O-acyltransferase 1)
- DGAT2 (diacylglycerol O-acyltransferase 2)
- LIPA (lipase A, lysosomal acid type)
- LIPC (lipase C, hepatic type)
- LIPE (lipase E, hormone sensitive type)
- LIPF (lipase F, gastric type)
- LIPG (lipase G, endothelial type)
- LPL (lipoprotein lipase)
- MGLL (monoglyceride lipase)
- MOGAT1 (monoacylglycerol O-acyltransferase 1)
- MOGAT2 (monoacylglycerol O-acyltransferase 2)
- MOGAT3 (monoacylglycerol O-acyltransferase 3)
- MTTP (microsomal triglyceride transfer protein)
- P4HB (prolyl 4-hydroxylase subunit beta)
- PLB1 (phospholipase B1)
- PNLIP (pancreatic lipase)
- PNLIPRP1 (pancreatic lipase related protein 1)
- PNLIPRP2 (pancreatic lipase related protein 2 (gene/pseudogene))
- PNPLA3 (patatin like domain 3, 1-acylglycerol-3-phosphate O-acyltransferase)
- PNPLA4 (patatin like domain 4, phospholipase and triacylglycerol lipase)
- SLC27A1 (solute carrier family 27 member 1)
